optic nerve glioma
Rattus norvegicus, Rat Genome Database disease ontology annotations

Glial cell derived tumors arising from the optic nerve, usually presenting in childhood.

Identifier: DOID:4992
Synonyms: glioma of the optic nerve; Optic Glioma; optic gliomas; optic nerve gliomas
Parent terms: is a brain glioma; is a optic nerve neoplasm
Evidence codes: ISO sequence orthology

Genes annotated directly (3):
- Nf1 (neurofibromin 1): ISO from ClinVar PMID:10712197 | susceptibility, ISO PMID:21278392
- Alx4 (ALX homeobox 4): ISO from ClinVar PMID:25741868
- Cx3cr1 (C-X3-C motif chemokine receptor 1): onset, ISO PMID:23424002
